Organism: Xenopus tropicalis
Source: Gene Ontology annotations
Aspect: biological process
Evidence codes: IEA electronic annotation; ISS sequence or structural similarity

Genes annotated directly (4):
- foxd3 (forkhead box D3): acts upstream of or within, ISS
- mkrn2 (makorin ring finger protein 2): acts upstream of or within, ISS
- notch3 (notch 3): acts upstream of or within, IEA
- prtg (protogenin): acts upstream of or within, IEA

Further genes annotated to more specific terms (3):
- daam2 (dishevelled associated activator of morphogenesis 2)
- ulk1 (unc-51 like autophagy activating kinase 1)
- ulk2 (unc-51 like autophagy activating kinase 2)

GO term: negative regulation of neurogenesis
Any process that stops, prevents, or reduces the frequency, rate or extent of neurogenesis, the generation of cells within the nervous system.
Identifier: GO:0050768
Synonyms: down regulation of neurogenesis; down-regulation of neurogenesis; downregulation of neurogenesis
Parent terms: is a negative regulation of cell development; is a regulation of neurogenesis; is a negative regulation of nervous system development
Regulates: negatively regulates neurogenesis
Child terms with annotated genes: negative regulation of gliogenesis (1); negative regulation of axonogenesis (2)
